Organism: Homo sapiens
Source: Harmonizome dataset GeneRIF Biological Term Annotations
Set type: biological term
Association: gene-biological term associations from literature-supported statements describing functions of genes
Measurement: association by literature curation

Genes (7):
- IRF1 (interferon regulatory factor 1)
- ESR1 (estrogen receptor 1)
- CRH (corticotropin releasing hormone)
- NFKB1 (nuclear factor kappa B subunit 1)
- PHLDA1 (pleckstrin homology like domain family A member 1)
- MT-TL1 (mitochondrially encoded tRNA leucine 1 (UUA/G))
- MT-ND1 (mitochondrially encoded NADH dehydrogenase 1)

Gene list: ici
